regulation of store-operated calcium entry (GO:2001256)
Homo sapiens, miEAA, GO Annotations indirect mature

microRNAs (112):
hsa-let-7b-5p, hsa-let-7d-5p, hsa-miR-103a-2-5p, hsa-miR-1180-3p, hsa-miR-1207-5p, hsa-miR-1226-5p, hsa-miR-1231, hsa-miR-1255b-2-3p, hsa-miR-1270, hsa-miR-1276, hsa-miR-1278, hsa-miR-129-5p, hsa-miR-1304-5p, hsa-miR-130b-5p, hsa-miR-148b-3p, hsa-miR-155-5p, hsa-miR-17-3p, hsa-miR-185-3p, hsa-miR-185-5p, hsa-miR-1914-3p, hsa-miR-192-5p, hsa-miR-196a-5p, hsa-miR-196b-5p, hsa-miR-19a-3p, hsa-miR-19b-3p,
hsa-miR-200c-5p, hsa-miR-205-5p, hsa-miR-2053, hsa-miR-20a-5p, hsa-miR-2113, hsa-miR-214-3p, hsa-miR-215-5p, hsa-miR-216a-5p, hsa-miR-216b-5p, hsa-miR-2682-3p, hsa-miR-26b-5p, hsa-miR-3184-5p, hsa-miR-3187-3p, hsa-miR-335-5p, hsa-miR-340-5p, hsa-miR-3613-5p, hsa-miR-3619-5p, hsa-miR-3650, hsa-miR-375-3p, hsa-miR-423-5p, hsa-miR-4263, hsa-miR-4272, hsa-miR-4291, hsa-miR-4311, hsa-miR-4435,
hsa-miR-4509, hsa-miR-4637, hsa-miR-4638-5p, hsa-miR-4680-5p, hsa-miR-4683, hsa-miR-4691-5p, hsa-miR-4695-3p, hsa-miR-4701-5p, hsa-miR-4711-3p, hsa-miR-4736, hsa-miR-4744, hsa-miR-4753-3p, hsa-miR-4763-3p, hsa-miR-4778-3p, hsa-miR-4799-5p, hsa-miR-4803, hsa-miR-484, hsa-miR-485-3p, hsa-miR-493-5p, hsa-miR-5003-3p, hsa-miR-5007-5p, hsa-miR-501-5p, hsa-miR-5010-3p, hsa-miR-5194, hsa-miR-539-3p,
hsa-miR-548s, hsa-miR-550a-3p, hsa-miR-576-5p, hsa-miR-583, hsa-miR-588, hsa-miR-6074, hsa-miR-615-3p, hsa-miR-618, hsa-miR-620, hsa-miR-627-3p, hsa-miR-6505-5p, hsa-miR-6734-5p, hsa-miR-6736-3p, hsa-miR-6738-5p, hsa-miR-6749-3p, hsa-miR-6776-5p, hsa-miR-6781-3p, hsa-miR-6783-5p, hsa-miR-6787-3p, hsa-miR-6792-3p, hsa-miR-6793-3p, hsa-miR-6809-3p, hsa-miR-6817-3p, hsa-miR-6819-3p, hsa-miR-6834-5p,
hsa-miR-6850-3p, hsa-miR-6861-5p, hsa-miR-6875-3p, hsa-miR-6877-3p, hsa-miR-7109-3p, hsa-miR-7150, hsa-miR-761, hsa-miR-769-3p, hsa-miR-7844-5p, hsa-miR-8055, hsa-miR-922, hsa-miR-92a-3p
